# OGFOD1

Organism: Homo sapiens
Source: miEAA, miRTarBase mature

microRNAs (33):
hsa-miR-4485-5p, hsa-miR-1976, hsa-miR-3613-3p, hsa-miR-6727-3p, hsa-miR-4638-5p, hsa-miR-6852-5p, hsa-miR-4284, hsa-miR-6747-3p, hsa-miR-6742-3p, hsa-miR-6890-3p, hsa-miR-34a-5p, hsa-miR-1304-3p, hsa-miR-1343-3p, hsa-miR-615-3p, hsa-miR-4722-3p, hsa-miR-30a-5p, hsa-miR-23a-5p, hsa-miR-155-5p, hsa-miR-6783-3p, hsa-miR-222-3p, hsa-miR-939-3p, hsa-miR-4279, hsa-miR-1307-3p, hsa-miR-375-3p, hsa-miR-6829-3p,
hsa-miR-1281, hsa-miR-4668-5p, hsa-miR-4772-3p, hsa-miR-660-3p, hsa-miR-5571-5p, hsa-miR-6791-3p, hsa-miR-6741-3p, hsa-miR-23b-5p
